# GOBP_FEMALE_MATING_BEHAVIOR

Organism: Homo sapiens
Source: MSigDB 2026.2.Hs, GO biological process

female mating behavior

Members (5):
AVP AVPR1A NCOA1 OXT OXTR

Exact source: GO:0060180
